Congenital Adrenal Hyperplasia, Type 5
Homo sapiens, Rat Genome Database disease ontology annotations

Identifier: DOID:9006683
Synonyms: 17-alpha-hydroxylase deficiency; Adrenal hyperplasia, congenital due to 17-alpha-hydroxylase deficiency; Adrenal Hyperplasia V; DEFICIENCY OF STEROID 17-ALPHA-MONOOXYGENASE
Parent terms: is a congenital adrenal hyperplasia
Child terms with annotated genes: 17,20-Lyase Deficiency, Isolated (1)
Evidence codes: EXP inferred from experiment; IAGP association of genotype and phenotype

Genes annotated directly (1):
- CYP17A1 (cytochrome P450 family 17 subfamily A member 1): EXP from CTD; IAGP from OMIM; IAGP from ClinVar PMID:10455016; 16 more
